GTEx Spleen 20-29 vs 60-69
Homo sapiens, Harmonizome dataset GTEx Tissue-Specific Aging Signatures

aging signature described by "GTEx [Tissue] [Background Age] vs [Sample Age]" (Genotype Tissue Expression)

Set type: tissue sample
Association: gene-tissue sample associations by differential expression of gene across tissue samples
Measurement: gene expression by RNA-seq

Increased expression (5):
- KCNJ16 (potassium inwardly rectifying channel subfamily J member 16)
- PURPL (p53 upregulated regulator of p53 levels)
- EDA2R (ectodysplasin A2 receptor)
- GPR158 (G protein-coupled receptor 158)
- MIR34AHG (MIR34A host gene)

Decreased expression (2):
ALDH1A2, PODXL2
